# vascular smooth muscle contraction

Organism: Homo sapiens
Source: Harmonizome dataset GO Biological Process Annotations
Set type: biological process
Association: gene-biological process associations from curated gene annotations
Measurement: association by literature curation

A process, occurring in the vascular tissue, whereby actin/myosin complex activity generates force through ATP hydrolysis resulting in a change in smooth muscle geometry. This process is always coupled to chemo-mechanical energy conversion. (Gene Ontology, GO_0014829)

Genes (13):
ACTA2, AGT, BBS2, EDN1, EDN2, EDN3, EDNRA, EDNRB, HTR2A, MKKS, PIK3C2A, RAP1GDS1, SLC8A1

Link: http://amigo.geneontology.org/amigo/term/GO:0014829
